thiamine biosynthetic process
Arabidopsis thaliana, Gene Ontology annotations

The chemical reactions and pathways resulting in the formation of thiamine (vitamin B1), a water soluble vitamin present in fresh vegetables and meats, especially liver.

Identifier: GO:0009228
Synonyms: thiamin anabolism; thiamin biosynthetic process; thiamine biosynthesis; thiamine formation; thiamine synthesis; vitamin B1 biosynthesis
Parent terms: is a thiamine metabolic process; is a primary alcohol biosynthetic process; is a thiamine-containing compound biosynthetic process
Child terms with annotated genes: thiamine salvage (3)
Aspect: biological process
Evidence codes: IBA biological aspect of ancestor; IDA direct assay; IEA electronic annotation; IGI genetic interaction; IMP mutant phenotype; TAS traceable author statement

Genes annotated directly (5):
- AT3G24030 (hydroxyethylthiazole kinase family protein): involved in, IDA PMID:23816351; IEA
- AT5G32470 (heme oxygenase-like, multi-helical): acts upstream of or within, IMP PMID:27677881; IMP PMID:5364924
- TH1 (thiamine biosynthesis protein): acts upstream of or within, IMP PMID:17174261 | involved in, IEA; IBA
- THI1 (thiazole biosynthetic enzyme, chloroplast (ARA6) (THI1) (THI4)): acts upstream of or within, IGI with SGD:S000003376 PMID:8790291; TAS PMID:9367751 | involved in, IEA
- THIC (thiaminC): acts upstream of or within, IMP PMID:18048325 | involved in, IEA; IBA

Further genes annotated to more specific terms (2):
TPK2, TPK1
